Organism: Homo sapiens
Source: ChEA3 tissue library, upper GI
Content: genes co-expressed with the factor in samples of this tissue

Co-expressed genes (300):
SSTR5, HOXD11, HMX1, NEK2P4, RP5-961K14.1, C1QL4, SLC9A3P2, MYBL2, GEMIN8P4, SLC25A5P5, VAX2, TLX1, XRCC6P2, EGFR, MTX1LP, HOXD12, ABHD17AP4, PSPHP1, KRT9, TIGD3, LHX3, PAX7, ALG1L6P, RP11-989E6.13, PPIAP9,
EIF4H, CDC25B, RP11-262H14.5, ALX4, DUSP5P1, IQCJ-SCHIP1, SCD, RP11-5P18.10, SRP9P1, GJA3, RANGAP1, ULBP3, CRYBB2, YBX1P2, RANP1, PKM, FOXM1, TEX19, HDGF, HSPE1P3, COL17A1, HOXC13, KLK14, EIF5A, HMGA1P8,
AL021546.6, PFN1, TSSK6, YWHAZP2, KRT74, DEFB126, CCT5, AC018641.7, PDIA3, GOT2, FAM53A, PADI3, FAM201B, RP11-146E13.5, WNT7B, WNT3A, RP4-641G12.4, SSU72L5, INHA, NCAPD2, SUMF2, HOXD13, ANXA2P1, YBX1, RP11-603B24.2,
POTEF, CHCHD2P8, EN1, XRCC6, ESPNL, PXN, GTF2IP5, POLD2P1, SAPCD2, VAV2, HOXC10, ALPP, SF3B3, RP11-500M8.7, MCM7, OR7C2, TRIP13, EEF1A1P16, PLK1, HNRNPA1P8, CCT6A, SSU72L2, FIBCD1, AJUBA, LMNB1,
VOPP1, AHCY, KLK6, MYOF, KRT8P14, UBQLN4P1, FASN, CDH3, TPX2, RP11-540B6.2, FSCN1, RP11-216L13.21, GAPDHP38, HTR6, TK1, SLC7A8, KCNJ5-AS1, YWHAG, HNRNPA3P12, HNRNPA1P26, HNRNPA1P59, AC078899.1, ANKRD63, ACTL8, RPL9P29,
CHCHD2, HNRNPA3P10, RP11-244F12.1, TSSK5P, CCT5P2, G6PD, HSPE1-MOB4, ARTN, GAA, HOXC9, GOLGA8K, NECAB2, RP11-571M6.15, SPANXA1, SPANXA2, EMX1, KRT18P28, MTSS2, RPSAP76, GAPDHP65, PRPS1P2, EIF3B, CTC-308K20.3, TAS2R38, BNIP3P11,
CSE1L, IRAK1, RP11-61N20.3, RP11-274B21.4, NUTM2F, SLC3A2, ACTBP1, CAPN1, TUBB4B, ANLN, GAPDHP58, OAS3, H2BW1, CCDC187, LRFN4, RP11-458F8.1, AC090945.1, DARS2, ANXA8, TPI1P2, KPNA2, PCNA, GAPDHP69, RPN2, OXCT2,
POTEKP, CEP55, ITGB4, KDM1A, PCNPP1, ZNF572, RANP6, RAB35, LAMA5, PRNP, ISG15, KCNH4, CHCHD2P2, NUP210, EEF1A2, CTB-52I2.4, PPIAL4C, RP11-343C2.11, SH2D2A, ZNF488, RP11-550F7.1, EIF4A1P7, MCM2, SCDP1, UCN2,
MSN, SPANXC, XRCC6P5, YWHAZP4, CTD-2033A16.2, KRT8P13, SNRPB, TVP23C-CDRT4, SNRPFP1, HNRNPA1P28, KLK9, CYP2F2P, ITGA6, LDHA, SETP14, KREMEN2, CTD-3074O7.11, PSPH, MCM4, MT-CO1, ARF3, KRT8P5, RP11-434D2.11, ICMT, ARHGDIA,
HSPD1, RP3-323B6.1, SLC7A5, FERMT1, KRT8P48, PPP1R26, AC097711.1, RP11-390G14.1, SLC1A5, RP11-565P22.6, ST13P13, ST13P4, TRAFD1, CCT3, MMP14, RP11-447H19.1, GAPDH, SENP3-EIF4A1, RBMXP2, POM121, TPD52L2, NAP1L4P2, RP11-293I14.2, EIF5AP4, LGALS3BP,
RP11-34P13.16, TIMCCP1, IRX2-DT, CS, PTBP1, VSTM5, PKMP5, ACTG1P24, ACTG1P11, ACTG1P2, SLC25A5, DAMA-236L13.20, LPCAT1, PPT1, LY6E, NSUN2, ATOH7, ELF4, RP4-738P11.4, VN1R20P, RPS4XP3, HOXD9, ZNF280A, ZNF385A, PKDREJ,
TUBB2BP1, AC005336.4, AC002985.3, BNC1, SPR, HNRNPA3P1, PSME2P2, HNRNPKP1, VSX2, RPL8, GPC1, ANXA2P3, NUP188, HSPD1P5, NOLC1, RPS2P5, RAD23B, TOMM34, LMNA, PGAM1, UNC13D, EIF3C, KRT8P8, RP11-630I5.1, PRR25

Transcription factor: SLC2A4RG (SLC2A4 regulator)
